ZNF217 (zinc finger protein 217)
Homo sapiens, ChEA3 tissue library, heart

Content: genes co-expressed with the factor in samples of this tissue

Co-expressed genes (300):
TOP3A, GTF2A1, MCMBP, SENP6, RTN3, CNOT8, ZNF514, CCSAP, LYN, TFDP1, GLI1, RAB3GAP2, PFKFB4, C9orf40, IKZF1, KDM7A, HPSE, GLIPR2, RAB27A, RSL24D1, NBPF2P, ALOX15, PRICKLE3, RP11-1109M24.7, SPATA18,
ST13P13, HNRNPA3P4, LAMTOR5P1, ADGRE3, DCUN1D1, ZFYVE27, TACC3, OOSP1, RP3-369A17.6, CD300A, TIFA, RP11-231P20.2, MACO1, NFAM1, ADGRE1, PTENP1, PROCR, UBQLN4, SAMD9L, SPOPL, PTPN18, MAP3K1, IL16, TRA2A, DTX3L,
SIGLEC10, ENTPD4, CORO1A, CDS2, CLC, USP15, SUOX, DDX39A, UBA7, TSC1, MIDN, GLRX5, TMEM87B, FGD5, TLCD4, PIK3AP1, SORL1, PPIP5K2, MGAM, UBE2N, CLTA, SMCHD1, PHIP, TSC2, ARHGDIB,
NHLH2, ERBIN, FAU, NUMB, CADM1, NCOA3, SFT2D2, DCP2, SP2, ZNF136, PHF20L1, RNF10, MED13L, RPL7A, ULK1, SEC62, SLCO3A1, SLC25A37, KLF2, SIRPA, KIDINS220, NIN, FCGRT, ARAP1, FLNB,
FTH1P10, STK38L, PNRC1, ARHGEF40, CELF2, TMC5, CNN2, GNA13, CLCN3, MLF2, NOP56, WDHD1, IGF2BP1, PPM1A, KMT2C, EP300, WNK3, HNRNPUL2-BSCL2, TCF20, PTPN13, ACVR2B, FLII, PPM1H, HERPUD1, RPL5,
PROKR1, ZNF730, ZNF280C, DNA2, PRR14L, MEX3C, DEPDC1B, CAPN13, BNIP3P17, NUP205, TRIM71, CPSF3, HELLS, SEMA3E, RFWD3, NUP50, PPAT, CHEK1, MSH6, MACROH2A1, CCDC77, NLN, CRACD, MINAR1, CASK,
USP47, RP11-520B13.8, BRWD3, SALL4, FANCD2, ZNF93, NR6A1, KIF15, SLC35B4, CELSR3, MASTL, CCKBR, FANCI, STXBP5L, KIT, ZZZ3, BRIP1, NPM1, CSE1L, STIL, MSH2, SELL, ZNF286A, SKA1, CEP72,
CDC7, CLVS2, MTAPP2, PABPC1, CBX1, TBC1D14, CECR2, TOX3, RAB3B, CCDC138, TMEM123, KIAA1958, ZNF124, PRKDC, NEO1, EPHA6, KIF5C, RP11-746P2.3, SMARCC1, FAM234B, ST8SIA3, NDC1, UNC5D, PSKH2, POLA1,
CHD1L, SALL1, ADGRV1, LRIG3, TOPBP1, SUV39H2, FLRT3, FGD6, B2M, EML4, C5, ZNF391, TET1, REST, H1-3, FBXO5, ATOH1, MCM10, CLCN5, FOXA1, JADE3, DTL, PRTG, PRKCI, CSNK2A2,
SINHCAF, DYDC2, SMARCAD1, DLEC1, ZNF280B, KDM1A, ZGRF1, FZD5, TRPM6, DDIAS, PLCH1, RP11-598P20.3, UGT3A2, ZNF792, SCML2, NUP153, ZNF215, CCNJ, ZNF608, SPDL1, MREG, ANAPC1, FIRRM, FLVCR1, GRIN2B,
ZBTB24, ARHGAP19, KIF4A, LYZ, AGO1, PRRC2C, ZNF334, BUB1B, NUP155, NUP160, SMC3, TPM3P9, EXO1, AADAT, XRCC5, LGR4, ZNF681, SYT14, E2F5, CKAP5, CNTNAP2, P3H2, SIN3A, SLC35F2, SKIL,
ARHGAP11A, RAD51AP1, SGPL1, VCAN, TIAM1, HNF1B, OVOL2, DLGAP5, MAP3K9, MCM8, DGKK, NCAPD2P1, ZDHHC23, GAD1, ESRP1, ZNF852, RAB39A, HHIPL2, HASPIN, PELI2, GREB1L, FANCB, CSTF3, LIN28A, PLK4
